Gene list: fibroblast growth factor receptor binding
Species: Homo sapiens
Database: Harmonizome dataset GO Molecular Function Annotations
Description: Interacting selectively and non-covalently with the fibroblast growth factor receptor (FGFR). (Gene Ontology, GO_0005104)
Link: http://amigo.geneontology.org/amigo/term/GO:0005104
Set type: molecular function
Association: gene-molecular function associations from curated gene annotations
Measurement: association by literature curation

Genes (23):
- FGF1 (fibroblast growth factor 1)
- FGF10 (fibroblast growth factor 10)
- FGF16 (fibroblast growth factor 16)
- FGF17 (fibroblast growth factor 17)
- FGF18 (fibroblast growth factor 18)
- FGF19 (fibroblast growth factor 19)
- FGF2 (fibroblast growth factor 2)
- FGF20 (fibroblast growth factor 20)
- FGF21 (fibroblast growth factor 21)
- FGF22 (fibroblast growth factor 22)
- FGF23 (fibroblast growth factor 23)
- FGF3 (fibroblast growth factor 3)
- FGF4 (fibroblast growth factor 4)
- FGF5 (fibroblast growth factor 5)
- FGF6 (fibroblast growth factor 6)
- FGF7 (fibroblast growth factor 7)
- FGF8 (fibroblast growth factor 8)
- FGF9 (fibroblast growth factor 9)
- FRS2 (fibroblast growth factor receptor substrate 2)
- FRS3 (fibroblast growth factor receptor substrate 3)
- KL (klotho)
- KLB (klotho beta)
- NPTN (neuroplastin)
